ZBTB20 (zinc finger and BTB domain containing 20)
Homo sapiens, ChEA3 tissue library, retina

Content: genes co-expressed with the factor in samples of this tissue

Co-expressed genes (300):
SUGT1, BLTP1, MAGI2, HMBOX1, WDFY3, ANKS1B, ASH1L, HMX1, SYNE2, RGS22, ST18, ARHGEF12, DCHS2, TET2, PREX2, PCDH9, ANKRD36, TET1, FGD4, SNTG1, FRYL, THAP12P2, NBEA, PHC3, AP000857.2,
ZNF292, PCM1, RNF180, KMT2C, ERCC6L2, SETD2, NFIA, POU2F1, HECW2, PTPN4, CRB1, BIRC6, RP11-317F20.2, SCAF11, SYNE1, SHPRH, MED12L, INO80D, NLGN1, DMXL1, MEGF10, ARID2, DACT2, NFIB, ZBTB37,
FBXL4, BAZ2B, NRXN3, CSPP1, MPP7, UBR3, ATAD2B, ZNF252P, SNX13, RIMBP3C, HDAC9, FOXP2, TACR1, CENPC, MBD5, LRGUK, CACNA1D, RP11-482L11.1, PTPRG, ZNF385D, ANKRD36C, ALMS1P1, ANGPTL1, LDHAL6DP, KIF27,
RC3H1, BRD10, ACVR2A, PHF3, TRMT9B, ADGRL3, N4BP2L2, ANKRD36B, MAGI3, NAT8, ZC3H6, AC145141.1, AC007312.3, VCPIP1, ZNF644, DENND4C, HYCC2, ADGRV1, CNOT6L, LRIG2, HDAC4, FAHD2P1, NHLRC2, ZYG11B, AC006195.2,
PPP1R9A, ZEB2, AK9, KANSL1L, SBF2, FAT3, GRM8, NRXN1, FAM135A, USP37, RP3-406A7.5, CEP350, ANKRD26, KIAA0825, RP11-112L18.1, MYO9A, PLCL1, RANBP17, RP11-768G7.1, LRRC4C, RP11-428L21.2, TOGARAM1, GXYLT1P3, RP11-759A9.2, CLASP1,
ZNF484, CCDC66, ZPR1P1, PMCHL2, KIF1B, KHDRBS2, ZNF660, TRDMT1, ATRNL1, SSBP2, MAP3K13, BMPR2, GRIA4, RAPGEF2, XRN1, REV3L, LNPEP, DST, JMJD1C, PIKFYVE, BOD1L1, RP11-20I6.1, AC004945.1, PLEKHM3, DPY19L2P2,
FRG1HP, ALMS1, CTC-303L1.1, STON1-GTF2A1L, HES5, VPS13D, ATM, ECEL1, DDX6, TPTE2P5, USF3, LRRTM4, AC092642.1, GDAP2, DYNC2H1, MACF1, PCMTD1, PON1, RP11-598O12.1, PLCG2, SCAF8, RIC8B, AKAP19, NEBL, ARHGAP5,
ANK3, TBCAP2, CLOCK, RPS20P5, CHD7, PGGT1B, SP4, RASAL2, GJE1, FER, PCDHB11, PROX1, SPINK7, CSRNP3, ETFBKMT, CFL1P7, RP11-218C23.1, NDUFS5P1, BRAF, RP11-299A16.1, FHIP1A, ZBTB43, RPL17P19, HECTD4, AGO3,
ZNF638, AC007559.1, CWF19L2, UBN2, RP11-183E9.2, QTMAN, HNRNPDP2, GAD2, ADARB2, RP11-274B21.1, PPFIA2, RORB, PRDM5, CNTN4, ALG10B, ANKRD26P4, FGF14, UNC80, IFNK, CD47, NECAP1P2, ANKRD17, CXCR6, ZNF268, HRNR,
AC073109.2, RP11-116O11.2, PGAM1P9, RP11-712B9.6, ZBTB44, RP1-209B5.2, PTAR1, ZNF717, MDGA2, NCOA2, BDP1, USP54, CREBRF, OR9R1P, GIGYF2, TBL1XR1, RP11-82O2.2, ZDHHC21, FNTA, UBXN2A, YAF2, REPS1, TACR3, EXOC6B, LRP2,
AVL9, RP11-131K17.1, TTC21B, RP11-648L3.1, ARID1B, PCCA, NPAT, CARF, DOP1A, YBX1P3, PCDHGB9P, VIPR2, TRIM2, RP11-146D12.6, RP11-327I22.3, RP11-441M10.1, HACE1, RP1-28C20.1, RSBN1L, TMEM67, MARCHF1, DENND1B, NCOA1, RP5-837I24.1, KCNJ3,
ARFGEF1, FRY, SPATA6, PRDM13, PHIP, ELP4, TBCEL, RP11-61K20.1, CTD-2530H12.5, C2CD3, RP11-665C14.1, MON2, NEK1, ZNF483, HSPD1P14, THSD7A, RPL21P32, AFG2A, CDK13, TBC1D31, ELF2, LIPT1P1, SENP6, H4C6, RP11-154D3.1
